microRNA set: CACNB4
Species: Homo sapiens
Database: miEAA, NPInter mature

microRNAs (7):
- hsa-miR-374b-3p
- hsa-miR-190a-5p
- hsa-miR-580-3p
- hsa-miR-32-3p
- hsa-miR-409-3p
- hsa-miR-374a-3p
- hsa-miR-3180-3p
